Organism: Rattus norvegicus
Source: Rat Genome Database disease ontology annotations
Evidence codes: EXP inferred from experiment; HEP high-throughput expression pattern; IDA direct assay; IEP expression pattern; IMP mutant phenotype; ISO sequence orthology

Genes annotated directly (141):
- Abl1 (ABL proto-oncogene 1, non-receptor tyrosine kinase): ISO from CTD PMID:19233941
- Ace (angiotensin I converting enzyme): treatment, IMP PMID:24959250
- Actc1 (actin, alpha, cardiac muscle 1): ISO from CTD PMID:21472284
- Acy1 (aminoacylase 1): ISO from CTD PMID:21472284
- Akt1 (AKT serine/threonine kinase 1): ISO from CTD PMID:26297436
- Aldh2 (aldehyde dehydrogenase 2 family member): ISO from CTD PMID:21472284
- Aldh4a1 (aldehyde dehydrogenase 4 family, member A1): ISO from CTD PMID:21472284
- Anxa4 (annexin A4): ISO from CTD PMID:19233941
- Aopep (aminopeptidase O): ISO from CTD PMID:21472284
- Arg1 (arginase 1): ISO from CTD PMID:21472284
- Atm (ATM serine/threonine kinase): IEP PMID:11751435
- Atp5f1b (ATP synthase F1 subunit beta): ISO from CTD PMID:21472284
- Bax (BCL2 associated X, apoptosis regulator): treatment, IDA PMID:29588340
- Bcat2 (branched chain amino acid transaminase 2): ISO from CTD PMID:19233941
- Bid (BH3 interacting domain death agonist): treatment, IDA PMID:29588340
- Casp3 (caspase 3): treatment, IDA PMID:29588340
- Casp8 (caspase 8): treatment, IDA PMID:29588340
- Casp9 (caspase 9): treatment, IDA PMID:29588340
- Cat (catalase): ISO from CTD PMID:14580687
- Ccdc134 (coiled-coil domain containing 134): ISO from CTD PMID:19233941
- Ccnd1 (cyclin D1): ISO from CTD PMID:12151359
- Cdh1 (cadherin 1): ISO from CTD PMID:19184424
- Cdkn1a (cyclin-dependent kinase inhibitor 1A): treatment, IEP PMID:23857431
- Cdkn2a (cyclin-dependent kinase inhibitor 2A): IDA PMID:12547284; ISO from CTD PMID:24991542
- Cdx2 (caudal type homeo box 2): ISO from CTD PMID:29439001
- Cebpa (CCAAT/enhancer binding protein alpha): ISO from CTD PMID:21785164
- Cfl1 (cofilin 1): ISO from CTD PMID:21472284
- Chn2 (chimerin 2): ISO from CTD PMID:19233941
- Cish (cytokine inducible SH2-containing protein): ISO from CTD PMID:26297436
- Cog4 (component of oligomeric golgi complex 4): ISO from CTD PMID:21472284
- Col23a1 (collagen type XXIII alpha 1 chain): ISO from CTD PMID:21472284
- Cps1 (carbamoyl-phosphate synthase 1): ISO from CTD PMID:21472284
- Cyp24a1 (cytochrome P450, family 24, subfamily a, polypeptide 1): treatment, ISO PMID:22982628
- Ddx54 (DEAD-box helicase 54): ISO from CTD PMID:19233941
- Dpp10 (dipeptidyl peptidase like 10): ISO from CTD PMID:19233941
- Efnb2 (ephrin B2): ISO from CTD PMID:19233941
- Egf (epidermal growth factor): ISO from CTD PMID:26390243
- Eif4ebp1 (eukaryotic translation initiation factor 4E binding protein 1): ISO from CTD PMID:26297436
- Ergic3 (ERGIC and golgi 3): ISO from CTD PMID:27588471
- Exosc2 (exosome component 2): ISO from CTD PMID:19233941
- Fas (Fas cell surface death receptor): treatment, IDA PMID:29588340
- Foxm1 (forkhead box M1): ISO from CTD PMID:13679865
- Fth1 (ferritin heavy chain 1): ISO from CTD PMID:21785164
- Gjb1 (gap junction protein, beta 1): ISO from CTD PMID:2559087
- Gli1 (GLI family zinc finger 1): IEP PMID:30537251
- Gli3 (GLI family zinc finger 3): IEP PMID:30537251
- Gsta4 (glutathione S-transferase alpha 4): ISO from CTD PMID:20180811
- Gstm1 (glutathione S-transferase mu 1): ISO PMID:28182092
- Gsto1 (glutathione S-transferase omega 1): ISO from CTD PMID:21472284
- Gstp1 (glutathione S-transferase pi 1): IEP PMID:22272023; ISO from CTD PMID:15526359; ISO PMID:28182092 | treatment, IEP PMID:21092749; IEP PMID:23981577
- Gstt1 (glutathione S-transferase theta 1): ISO PMID:28182092
- Hadh (hydroxyacyl-CoA dehydrogenase): ISO from CTD PMID:21472284
- Higd2a (HIG1 hypoxia inducible domain family, member 2A): ISO from CTD PMID:19233941
- Hras (HRas proto-oncogene, GTPase): ISO from CTD PMID:2675901
- Ift88 (intraflagellar transport 88): ISO from CTD PMID:9362446
- Igf2 (insulin-like growth factor 2): ISO from CTD PMID:16092956
- Igfbp1 (insulin-like growth factor binding protein 1): ISO from CTD PMID:12619036
- Il6 (interleukin 6): ISO from CTD PMID:26297436
- Insr (insulin receptor): IEP PMID:21411721
- Irs1 (insulin receptor substrate 1): ISO from CTD PMID:9466558
- Klf7 (KLF transcription factor 7): ISO from CTD PMID:38184286
- Krt8 (keratin 8): ISO from CTD PMID:21472284
- Map2k7 (mitogen activated protein kinase kinase 7): ISO from CTD PMID:21317887
- Mapk8 (mitogen-activated protein kinase 8): ISO from CTD PMID:21317887
- Mapk9 (mitogen-activated protein kinase 9): IEP PMID:18081878; ISO from CTD PMID:21317887
- Mdm2 (MDM2 proto-oncogene): ISO from CTD PMID:14555611
- Mgmt (O-6-methylguanine-DNA methyltransferase): ISO from CTD PMID:24991542
- Mir125a (microRNA 125a): ISO from CTD PMID:21035526
- Mir145 (microRNA 145): ISO from CTD PMID:21035526
- Mir151 (microRNA 151): ISO from CTD PMID:21035526
- Mir196b (microRNA 196b): ISO from CTD PMID:21035526
- Mir200b (microRNA 200b): ISO from CTD PMID:21035526
- Mir211 (microRNA 211): ISO from CTD PMID:21035526
- Mir212 (microRNA 212): ISO from CTD PMID:21035526
- Mir26b (microRNA 26b): ISO from CTD PMID:21035526
- Mir290 (microRNA 290): EXP from CTD PMID:21035526
- Mir30a (microRNA 30a): ISO from CTD PMID:21035526
- Mir30d (microRNA 30d): ISO from CTD PMID:21035526
- Mir324 (microRNA 324): ISO from CTD PMID:21035526
- Mir331 (microRNA 331): ISO from CTD PMID:21035526
- Mir340 (microRNA 340): ISO from CTD PMID:21035526
- Mir347 (microRNA mir-347): EXP from CTD PMID:21035526
- Mir349 (microRNA 349): EXP from CTD PMID:21035526
- Mir409 (microRNA 409): ISO from CTD PMID:21035526
- Mir652 (microRNA 652): ISO from CTD PMID:21035526
- Mir92b (microRNA 92b): ISO from CTD PMID:21035526
- Mir98 (microRNA 98): ISO from CTD PMID:21035526
- Mir99b (microRNA 99b): ISO from CTD PMID:21035526
- Mirlet7b (microRNA let-7b): ISO from CTD PMID:21035526
- Mirlet7d (microRNA let-7d): ISO from CTD PMID:21035526
- Mmp7 (matrix metallopeptidase 7): ISO PMID:9850086
- Mpo (myeloperoxidase): ISO from CTD PMID:14580687
- Muc1 (mucin 1, cell surface associated): ISO from CTD PMID:28220687
- Muc2 (mucin 2, oligomeric mucus/gel-forming): IEP PMID:17847023
- Nfkbia (NFKB inhibitor alpha): treatment, IEP PMID:20045035
- Nop16 (NOP16 nucleolar protein): ISO from CTD PMID:19233941
- Nr1i3 (nuclear receptor subfamily 1, group I, member 3): ISO from CTD PMID:19233941
- Pbld1 (phenazine biosynthesis-like protein domain containing 1): ISO from CTD PMID:21472284
- Pebp1 (phosphatidylethanolamine binding protein 1): ISO from CTD PMID:21472284
- Phb1 (prohibitin 1): ISO from CTD PMID:15986332
- Pim1 (Pim-1 proto-oncogene, serine/threonine kinase): ISO from CTD PMID:26297436
- Ppm1d (protein phosphatase, Mg2+/Mn2+ dependent, 1D): ISO PMID:12021784
- Prdx1 (peroxiredoxin 1): ISO from CTD PMID:15986332
- Prickle2 (prickle planar cell polarity protein 2): ISO from CTD PMID:19233941
- Prkaa1 (protein kinase AMP-activated catalytic subunit alpha 1): ISO from CTD PMID:28220687
- Prkg1 (protein kinase cGMP-dependent 1): ISO from CTD PMID:21472284
- Psca (prostate stem cell antigen): ISO from CTD PMID:28220687
- Psd2 (pleckstrin and Sec7 domain containing 2): ISO from CTD PMID:21472284
- Ptgs2 (prostaglandin-endoperoxide synthase 2): ISO from CTD PMID:12151359
- Serpinb3 (serpin family B member 3): ISO from CTD PMID:15986332
- Sftpd (surfactant protein D): ISO PMID:18779194
- Shh (sonic hedgehog signaling molecule): IEP PMID:30537251
- Sirpa (signal-regulatory protein alpha): ISO from CTD PMID:21472284
- Six3 (SIX homeobox 3): ISO from CTD PMID:19233941
- Slc52a3 (solute carrier family 52 member 3): ISO from CTD PMID:28220687
- Smad3 (SMAD family member 3): IDA PMID:24680176
- Smad4 (SMAD family member 4): treatment, IEP PMID:24680176
- Smo (smoothened, frizzled class receptor): IEP PMID:30537251
- Socs4 (suppressor of cytokine signaling 4): ISO from CTD PMID:26297436
- Sod2 (superoxide dismutase 2): ISO from CTD PMID:15986332
- Stat3 (signal transducer and activator of transcription 3): ISO from CTD PMID:26297436 | treatment, IEP PMID:23596790
- Stat5a (signal transducer and activator of transcription 5A): ISO from CTD PMID:15609129
- Sufu (SUFU negative regulator of hedgehog signaling): IEP PMID:30537251
- Sulf1 (sulfatase 1): ISO from CTD PMID:30127996
- Suv39h1 (SUV39H1 histone lysine methyltransferase): IEP PMID:16497704
- Tff3 (trefoil factor 3): IEP PMID:17847023
- Tlr2 (toll-like receptor 2): HEP PMID:22242189
- Tmem132d (transmembrane protein 132D): ISO from CTD PMID:19233941
- Tnk2 (tyrosine kinase, non-receptor, 2): ISO from CTD PMID:19233941
- Tp53 (tumor protein p53): ISO from CTD PMID:21317887 | treatment, IEP PMID:28573231
- Tpm4 (tropomyosin 4): ISO from CTD PMID:15986332
- Trio (trio Rho guanine nucleotide exchange factor): ISO from CTD PMID:19233941
- Trit1 (tRNA isopentenyltransferase 1): ISO from CTD PMID:21472284
- Tsc2 (TSC complex subunit 2): ISO from CTD PMID:26297436
- Ttll9 (tubulin tyrosine ligase like 9): ISO from CTD PMID:19233941
- Uqcr11 (ubiquinol-cytochrome c reductase, complex III subunit XI): ISO from CTD PMID:19233941
- Vegfa (vascular endothelial growth factor A): ISO from CTD PMID:12399228
- Wscd1 (WSC domain sialate O sulfotransferase 1): ISO from CTD PMID:19233941
- Yif1a (Yip1 interacting factor homolog A, membrane trafficking protein): ISO from CTD PMID:19233941
- Zbtb20 (zinc finger and BTB domain containing 20): ISO from CTD PMID:28220687
- Zbtb8os (zinc finger and BTB domain containing 8 opposite strand): ISO from CTD PMID:19233941

Further genes annotated to more specific terms (169):
Stk11 Snai1 Csf1r Flt1 Tlr9 Srsf1 Msh6 Tff1 Alpl Fgf8 Angpt1 Ddb1 Mmp2 Igfbp6 Fgf6 Cdk4 Fgfr1 Ctnnb1 Rb1 Adam9 Klk10 Pak2 Tp73 Ldhb Lztr1
Zfp354a Xpa Pou4f1 Igf2r Fos Knstrn Aurka Dlg1 Mgp Ddb2 Sdha Lef1 Timp4 Hif1a Sfn Brca1 Gcg Kras Apc Ccng1 Cd46 Prss8 Foxp3 Cttn Pgr
Hdac6 Runx3 Ptges Brca2 Aurkb Il1b Palb2 Prkca Mmp9 Fosl1 Pot1 Tinf2 Timp2 Slc30a4 Gsk3b Ptch1 Akr1c3 Thrb Rela Pten Casp6 Carm1 Ercc3 Socs2 Zcchc8
Bnip3 Erbb3 Cdkn2b Creb3l4 Src Xiap Birc5 Ccne1 Socs1 Notch4 Cyp19a1 Slc2a1 Faslg Sfrp1 Terf2 RT1-Db1 Alox5 Igf1 Mlh1 Pou5f1 RT1-Bb Casp1 Hoxb13 Hdac2 Terc
Skp2 Amacr Tgfb1 Ptk2 Tp63 Gen1 Top2a Ar Mt2 Rxra Ercc6 Map2k6 Xrcc1 Pdcd1 Map2k4 Polh Ercc1 Cd274 Fzd4 Fgfr2 Cyp26a1 Fancf Ercc5 Xpc Tert
Socs3 Mapk1 Nat2 Ca9 Top2b Mapk3 Ccnb1 Tgfb2 Cdkn2a_v1 Cdkn1b Mthfr H2ax Erbb2 Ctnna1 Bcl2 Apex1 Axin2 Esr2 Igfbp3 Nbn Ercc2 Cadm1 Pdpn Anxa1 St14
Ercc4 Ccnd2 Areg Esr1 Erbb4 Lrp1 Dkc1 Oca2 Mki67 Mir21 Dnmt1 Msh2 Tymp Nuf2 Pdgfra Hdac1 Ang Myc Btg2

Disease: pre-malignant neoplasm
A disease of cellular proliferation that results in abnormal growths in the body, which do not invade or destroy the surrounding tissue but, given enough time, will transform into a cancer.
Identifier: DOID:0060071
Synonyms: Precancerous Condition; precancerous conditions; Preneoplastic Condition; preneoplastic conditions
Parent terms: is a disease of cellular proliferation
Child terms with annotated genes: xeroderma pigmentosum (14); in situ carcinoma (149); actinic keratosis (4); Leukoplakia (19); Aberrant Crypt Foci (10); Endometrial Intraepithelial Neoplasia (1); Uterine Cervical Dysplasia (4)
